GO term: flavin-dependent sulfhydryl oxidase activity
Species: Dictyostelium discoideum
Database: Gene Ontology annotations
Description: Catalysis of the reaction: [protein]-dithiol + O2 = [protein]-disulfide + H2O2 using FAD as a cofactor, leading to formation of disulfide bridges in proteins.
Identifier: GO:0016971
Synonyms: flavin-linked sulfhydryl oxidase activity
Parent terms: is a protein-disulfide reductase activity; is a thiol oxidase activity
Aspect: molecular function
Evidence codes: IBA biological aspect of ancestor; IEA electronic annotation

Genes annotated directly (1):
- DDB_G0272230 (hypothetical protein): enables, IEA; IBA
